Organism: Homo sapiens
Source: Enrichr library Rare Diseases AutoRIF ARCHS4 Predictions
Set type: genes associated with a disease
Resource: https://amp.pharm.mssm.edu/geneshot/

Genes (200):
ABCC1, ABCD1, ABTB2, ADORA2A, AEN, AHRR, AKT1S1, AMDHD2, AMPD3, ANAPC2, AP5B1, AP5Z1, APH1A, ARHGEF2, ARID3B, ATF5, BAK1, BATF, BBC3, BCL3, CAPZB, CARM1, CCDC71, CCR5, CD274,
CD40, CD68, CEBPB, CH507-9B2.1, CHMP4B, CHPF2, CHTF8, CLN6, CNN2, CNOT3, CRTC2, CSK, CTB-50L17.10, CTSZ, DCAF15, DHX34, DHX37, DHX58, DLST, DNM2, DOT1L, DRAM1, DUSP5, EHD1, EHD4,
ELF4, ELL, EMILIN2, EPOP, ERF, FBRS, FDXR, FHOD1, FOLR2, FTL, FURIN, GADD45B, GATAD2A, GNAI2, GNB2, GPR132, GRAMD1A, GRINA, GRN, HELZ2, HIRA, HNRNPL, ICAM1, IER3, IER5,
IL10, IL1RN, IRF5, IRF7, ISY1-RAB43, KLF16, LACTB, LAMP1, LILRB1, LILRB2, LILRB4, LITAF, LMNB1, LRP10, MAFG, MAN2B1, MAP2K2, MAP2K3, MAP3K11, MAPKAPK2, METRNL, MGAT1, MMP19, MOGS, MSC,
MTA2, MYO9B, N4BP1, NACC1, NDOR1, NECTIN2, NFKB1, NFKB2, NFKBIE, NINJ1, NOP9, OGFR, OSCAR, PATL1, PES1, PGAP6, PHLDA3, PHRF1, PI4K2A, PIK3R5, PILRA, PIM3, PLAUR, PLEKHO2, PLK3,
PML, PPIF, PPP1R18, PPP6R1, PRKCD, PTBP1, PTPN1, RAB35, RAB5C, RAPGEF1, RAVER1, RCC2, RELB, REXO1, RHOG, RNF19B, RPS6KA1, SART1, SBNO2, SCAF1, SDF4, SENP3, SEPTIN9, SESN2, SF3A2,
SH3BP1, SHKBP1, SLAMF1, SLAMF7, SLC15A3, SLC2A6, SLC3A2, SLC43A2, SOCS1, SOCS3, SPHK1, SPINDOC, SQOR, SRC, STK40, STRN4, STX5, SYMPK, SZRD1, TAP1, TFE3, TGFB1, TICAM1, TKT, TNF,
TNFAIP2, TNFRSF10B, TNFRSF1B, TNFSF9, TNIP1, TOM1, TRAF1, TRAF7, TRIM25, TRIM28, TRIP10, TSPAN33, U2AF2, UBALD2, UBTD1, UNC93B1, UPF1, VASP, VPS18, WDR1, XAB2, ZC3H12A, ZDHHC5, ZNF787, ZNF865

Set: BOD syndrome
